PMC10042326-Table 14.XLSX-ER-UPR-S14 Table ER UPR And Autophagy Gene Signatures Induced By Drugs And NUAK1 Knockdown NUAK1
Homo sapiens, Enrichr library Rummagene kinases

Study: PMC10042326
Set type: gene sets mined from supplementary tables of open-access papers
Resource: https://rummagene.com/

Genes (36):
BCL2, CALR, CREB3L2, DDIT3, DDOST, DNAJA1, DNAJB1, DNAJB2, DNAJC3, EDEM1, GFPT1, HERPUD1, HSP90B1, HSP90B2P, HSPA1A, HSPA5, HSPA8, HSPH1, HYOU1, KDELR3, MAGT1, MANF, NR3C1, P4HB, PDIA3,
PDIA4, PDIA6, PPP1R15A, RPN2, SEC24D, SEC63, SEL1L, SSR4, TRAM1, UBQLN2, XBP1
